PMC7668098-pnas.2011884117.sd12.xlsx-upregulated DE genes-Glu And GABA Rh-up-DE Genes
Homo sapiens, Enrichr library Rummagene signatures

Study: PMC7668098
Set type: gene sets mined from supplementary tables of open-access papers
Resource: https://rummagene.com/

Labelled up (456):
ABCA8, ABCG2, ACTN1, ACTR5, ADA, ADAM8, ADAM9, ADAMTSL3, ADAMTSL4, ADCY10, ADGRF3, ADGRV1, AEBP1, AFAP1L1, AGBL1, AGBL2, AIM2, AIRE, AK8, ALG8, ALPK3, ANGEL2, ANGPTL6, ANKRD23, ANKRD31,
ANKZF1, ANXA3, APBB1IP, APRT, ARAP3, ARL9, ASRGL1, ATG9B, ATP8B3, BBOF1, BEND4, BORCS7, BRDT, BST1, BTG4, CABP5, CACNA1F, CAPN11, CAPN12, CARD6, CATIP, CBY1, CC2D2B, CCDC122, CCDC127,
CCDC141, CCDC157, CCDC178, CCDC60, CCDC77, CCDC83, CCL25, CCND1, CCNE2, CCNH, CCT6B, CDC25A, CDK15, CDK2, CDKN1A, CENPK, CENPM, CEP162, CEP57L1, CERCAM, CFAP157, CFAP20DC, CFAP210, CFAP418, CFAP43,
CFAP68, CFI, CHAC2, CHCHD4, CHUK, CKAP2L, CLGN, CNGA3, CNOT10, COL6A2, COQ4, COX18, CPSF1, CPSF3, CREB3L3, CRIP3, CSDC2, CTNNAL1, CTSK, CTSS, CYBA, CYP2J2, DAAM2, DCAF8, DCDC2B,
DCUN1D3, DDR2, DENND1C, DHODH, DHX35, DNAI7, DQX1, DSC3, DSG2, DUSP18, DYDC1, EBI3, EEF1AKMT1, EFEMP1, EFEMP2, EFNA1, EME1, EMILIN1, ENDOU, ERI1, F10, FADS1, FAIM, FAM221B, FAM227B,
FAM53A, FANCC, FANCM, FBXL13, FCRL3, FCRL5, FER1L5, FGD2, FIGNL2, FKBP7, FMOD, FOXM1, FOXP3, FRG1, FUCA1, FUOM, FYCO1, GAB3, GALNT12, GBGT1, GFER, GGH, GIMAP4, GINS1, GKAP1,
GLRX2, GPBAR1, GPR137, GRP, GRTP1, GSTM1, GSTM5, GUCY2D, GXYLT1, HAS3, HDX, HECTD3, HEPH, HEPHL1, HJURP, HMGA2, HPS5, HSD17B6, HSD17B8, IFITM10, IFNA1, IFNA10, IFNA13, IFNA14, IFNA16,
IFNA17, IFNA2, IFNA21, IFNA4, IFNA5, IFNA6, IFNA7, IFNA8, IFT88, IGDCC4, IGLL1, IGLL5, IHO1, IL10RA, IL4I1, INPP5A, IRAK3, ITFG2, ITGA6, ITGAE, ITPRIPL1, JAML, KDM3A, KDR, KIF23,
KLF3, KLHL1, KLK1, KPTN, LACC1, LAMA1, LARS2, LCA5L, LIAS, LIN28B, LITAF, LOXL3, LPAR6, LRCH1, LRRC69, LRRIQ3, LTBR, LY6G5C, MANEA, MAP3K6, MAPK13, MAPKAPK3, MAT1A, MBTD1, MCEE,
MCM2, METTL16, METTL25B, MGAM, MICALL2, MIMS1, MIPEP, MIXL1, MKS1, MMAA, MMD2, MOB3C, MOSPD1, MPP3, MPV17L2, MPZL1, MRPL1, MRPL39, MST1R, MTFR2, MTIF2, MTPAP, MYBPC3, MYLK, MYO19,
MYPN, NANP, NCAPH, NDUFA12, NECTIN4, NEK8, NETO2, NFE2L3, NFKBIZ, NIPAL4, NKD2, NR1I3, NUBPL, NUDT13, NUDT8, ODAD3, OGG1, OPLAH, ORC5, OSTC, OVOL1, P4HA3, PAOX, PARP4, PDSS1,
PDYN, PDZD7, PECR, PGAP1, PHKA1, PHKB, PIGA, PIGP, PIGX, PIWIL1, PLAG1, PLCD4, PLEK, PLGRKT, PLK1, PLVAP, PLXNB3, PMP2, POLR1E, POP5, PPEF1, PPIL6, PRSS22, PRSS41, PRSS55,
PRTG, PSAT1, PTCD2, PTPN6, PTPRB, RACGAP1, RAD9A, RAMP1, RASL11A, RBKS, RBL1, RBM44, RCC1, RCOR1, RFXANK, RGR, RGS22, RMND1, RPA3, RPLP2, RSPH10B, RSPH10B2, SDR42E1, SENP2, SERAC1,
SERPINB13, SHISA3, SIDT2, SIGLEC1, SIGLEC24P, SIGLECL1, SIMC1, SIPA1, SLC12A3, SLC19A2, SLC1A3, SLC25A30, SLC25A35, SLC26A5, SLC26A6, SLC26A7, SLC2A10, SLC37A2, SLC43A1, SLC5A10, SLC9B1, SLC9B2, SMC5, SNRNP48, SNTG2,
SNX11, SP100, SPAG6, SPATA1, SPATA19, SPDL1, SPINK5, SRD5A2, SRPK1, SRPK3, SRR, SRSF6, ST7L, STAB2, STK10, STK3, STKLD1, STYK1, SULF2, SURF1, SURF2, SWAP70, SWT1, SYCP3, SYPL2,
TANGO6, TBCEL, TBL1X, TBL1Y, TCAIM, TCP11, TEDC1, TENT5A, TEP1, TERB1, TERF1, TGFBR1, TIMM10, TMCO6, TMEM106C, TMEM135, TMEM143, TMEM186, TMEM202, TMEM82, TMEM87A, TMPRSS7, TMTC4, TNC, TNK1,
TOPBP1, TP53INP1, TPTE, TPTE2, TRDN, TRHR, TRIM21, TRIM63, TRPM6, TSGA10, TTC16, TTC23L, TTC27, TTLL3, TTLL4, TUBD1, UACA, UBA7, UQCC3, VANGL2, VAT1, VIM, VWA3B, WDR54, WDR62,
WDR93, WDSUB1, WFIKKN1, WNT9A, WRAP53, WRN, ZFAND4, ZKSCAN7, ZNF107, ZNF136, ZNF208, ZNF239, ZNF333, ZNF354B, ZNF420, ZNF45, ZNF454, ZNF486, ZNF506, ZNF679, ZNF691, ZNF7, ZNF722, ZNF729, ZNF735,
ZNF790, ZNF804B, ZNF852, ZNF91, ZNF99, ZUP1
